Occlusive vascular disease
Homo sapiens, Enrichr library DisGeNET

Set type: genes associated with a disease
Resource: https://www.disgenet.org

Genes (16):
- ABCG5 (ATP binding cassette subfamily G member 5)
- ABCG8 (ATP binding cassette subfamily G member 8)
- AGXT (alanine--glyoxylate aminotransferase)
- APOB (apolipoprotein B)
- ELN (elastin)
- ITGB3 (integrin subunit beta 3)
- JAK2 (Janus kinase 2)
- LDLR (low density lipoprotein receptor)
- LDLRAP1 (low density lipoprotein receptor adaptor protein 1)
- LMNA (lamin A/C)
- MPL (MPL proto-oncogene, thrombopoietin receptor)
- MTHFR (methylenetetrahydrofolate reductase)
- MYC (MYC proto-oncogene, bHLH transcription factor)
- PCSK9 (proprotein convertase subtilisin/kexin type 9)
- THPO (thrombopoietin)
- TRPC1 (transient receptor potential cation channel subfamily C member 1)
